mir-6859
Homo sapiens, miEAA, miRBase Family precursor

microRNAs (4):
hsa-mir-6859-1, hsa-mir-6859-2, hsa-mir-6859-3, hsa-mir-6859-4
